HIVEP2 (HIVEP zinc finger 2)
Homo sapiens, ChEA3 tissue library, pancreas

Content: genes co-expressed with the factor in samples of this tissue

Co-expressed genes (300):
SEC24B, ETV6, RFX7, WAC, HIVEP1, RP11-392A14.9, PXK, RP11-328C8.2, NCOA1, IKZF4, LATS1, VEZF1, BRAF, MTCYBP3, MTND4P10, KCTD9P5, AP000860.2, KCNJ9, AFF1, DENND4A, TECTA, RP11-88H1.1, TAB2, PPP3R2, DTNA,
HMGN1P2, MTND6P32, RP11-334A14.2, ATXN7, EP300, MAP1B, ELL2, PHF21A, DNAJC19P1, ZSCAN12P1, MTND4LP16, MAP2, RP11-551G24.2, ZNF70P1, PDZD8, OTUD4, WDR19, MARF1, YLPM1, KMT2C, SETBP1, MTND5P26, ZBTB21, KCNAB1, UBE2Q2P8,
RP11-668G10.2, SYNJ1, BRD7P4, TRIM33, ASB15, MTATP6P19, ARHGEF12, DNAJC19P5, MTND2P2, NIFKP8, ZCCHC14, USF3, ANKRD17, RP3-406A7.5, VN1R17P, RP3-425C14.6, AC004893.10, MAMLD1, RICTOR, OR10D3, COX6CP13, PCM1, RPL36AP33, RP11-927P21.12, UQCRFS1P3,
JMJD1C, KB-1907C4.2, CTB-95B16.1, HCG19P, MTND5P2, SPRED3, MTND4LP21, TPM3P1, AGKP1, RP11-809N8.6, SETD2, MAP3K2, RP11-710E1.1, MBNL2, DNM1P24, RP11-571F15.2, CFAP99, NUTM2HP, RP5-1073F15.1, WDFY3, CYB5D1, RP11-927P21.6, RP11-1072N2.4, CTD-2014N11.2, NPM1P30,
BCOR, MTND5P15, RFKP1, RNF111, TMOD1, KAT6A, NIPA2P1, AC012513.4, UBE2D3, RP11-548H18.2, RP11-950K24.2, BACH2, RP11-359I18.1, IDI2, RP11-82O19.2, UBR3, SOS1, CNTNAP5, RP11-399E6.2, SOX5, UBQLN2, RP1-232L22__A.1, UBQLN1P1, GPATCH2L, RP11-159H10.4,
SIK3, LL22NC03-80A10.11, SNRPCP4, CIR1P2, ASH1L, AAK1, FRS2, AC062022.1, KLF7, TOX, ZNF746, GATAD2B, TET2, LL0XNC01-177E8.2, MTRNR2L13, OLA1P1, RUNX1T1, MTND3P17, SEC24D, RP11-33E15.1, FNIP2, RP11-174N3.4, C1QTNF7, MTCO3P2, MTCYBP32,
AFF4, ATG2B, DNAJC19P4, AC008074.1, XXBAC-B476C20.11, SMG7, IL6ST, RP11-655M14.4, OR7A3P, RPL12P20, GPR135, NPM1P43, ZNF292, TP53BP2, OR7E87P, MTATP6P17, RP11-444E17.6, ZNF641, SPPL2A, MFSD6, PRR14L, RP1-102E24.6, ZNF275, USP34, RP11-6L6.2,
IL31, KIR2DS5, CNOT4, AP004289.2, MTND6P18, MTCO3P17, SPEN, RP11-511H9.3, ZNF317P1, MFSD1P1, MORF4L1P1, DNAJC19P6, TBC1D3H, PPP4R4, RP11-397P13.7, MTCO2P17, IQCN, RPL7P35, SENP6, NUP214, XPR1, RP11-332O19.2, OR8B3, REV3L, RP11-512N21.1,
OR8A3P, KRT8P43, AGFG1, ATOSA, RP11-407N17.2, TAS2R60, ZFP28, OCLM, OR5B10P, HIGD1AP9, RP5-937E21.1, DAO, FAM194C, TNKS, ODF1, RP11-568J23.7, OR51B3P, RPS6P23, INO80D, PFN1P10, ACR, AC010731.6, ZDHHC14, H2AZP4, CEP68,
RP11-164N20.2, RP1-37N7.6, FTHL18P, TULP2, RPL31P60, PITRM1, TJP1, MTND4LP24, MASP2, ZNF571, MTCO2P11, HNRNPA1P68, RP11-62C3.8, AMELX, RP11-592P9.3, HPRT1P3, TIMM8BP1, CLUHP6, SLC35F4, MTND4P14, KANSL1, RSL24D1P2, LONRF2, MAP4K5, AMPD3,
RP11-527L4.9, MCCD1P1, RP11-573M3.3, RNF150, RGS7, DHX9P1, AIG1P1, RP11-811J10.1, LCOR, HIPK1, PRDM2, HELZ, FCF1P4, RP11-382B18.5, KLF8P1, MTMR3, AP000641.1, AC016772.4, PHF3, AC013467.1, RP1-298M8.1, APC, TRBV22OR9-2, EIF4EBP2P3, SNX25,
CTB-60E11.12, CYCSP42, NLGN4Y, RP11-340C20.3, FAM167A, OPALIN, ZC3H6, RPS15AP9, PCDHGA7, PTBP3, SOS2, EEF1A1P39, OR5AU1, RP11-697E2.10, UTP3, RP11-434C1.5, PPP1R10P1, WDFY2, HNRNPA3P2, PER3, ARL2BPP1, RP11-666A8.11, DSCAM, CYCSP8, SALL4P6
